# AurB/AURKB

Organism: Homo sapiens
Source: PTMsigDB
Category: kinase substrate sites curated by PhosphoSitePlus

Substrates and sites (113):
- P84243: S10; S28
- RUNX3 (RUNX family transcription factor 3): T14; T173
- NDC80 (NDC80 kinetochore complex component): T49; S15; S44; S5; S55; S69
- VIM (vimentin): S73
- H2BC11 (H2B clustered histone 11): Y83; S78
- MKI67 (marker of proliferation Ki-67): S374; S538
- HMGN2 (high mobility group nucleosomal binding domain 2): S29; S25
- COBLL1 (cordon-bleu WH2 repeat protein like 1): S876
- KNL1 (kinetochore scaffold 1): S24; S60
- RBMXL1 (RBMX like 1): S326
- CHMP4C (charged multivesicular body protein 4C): S215; S210; S214
- HSP90AB1 (heat shock protein 90 alpha family class B member 1): S452; S255
- RIF1 (replication timing regulatory factor 1): S2205
- RBMX (RNA binding motif protein X-linked): S326
- MPHOSPH10 (M-phase phosphoprotein 10): T332
- CKAP2 (cytoskeleton associated protein 2): S628; T39
- NUSAP1 (nucleolar and spindle associated protein 1): S240
- HDAC5 (histone deacetylase 5): S278
- PARD3 (par-3 family cell polarity regulator): S962
- DEK (DEK proto-oncogene): T67
- UTP3 (UTP3 small subunit processome component): S462
- CAVIN1 (caveolae associated protein 1): S300
- KIF2C (kinesin family member 2C): S95; S115; S109; S111; S192
- SHCBP1 (SHC binding and spindle associated 1): S634
- MAPRE3 (microtubule associated protein RP/EB family member 3): S176
- CCDC86 (coiled-coil domain containing 86): S255
- WWC1 (WW and C2 domain containing 1): S539
- DDX3Y (DEAD-box helicase 3 Y-linked): S592
- NFKBIA (NFKB inhibitor alpha): S262; S32; S63
- ATXN10 (ataxin 10): S12
- ARHGAP23 (Rho GTPase activating protein 23): S127
- DES (desmin): T17; S60; S12
- USP13 (ubiquitin specific peptidase 13): S114
- ZFYVE19 (zinc finger FYVE-type containing 19): S22
- CDCA5 (cell division cycle associated 5): S126; T111; S139; S33; S83; T159; T151; S164; T115; S79
- TP53BP1 (tumor protein p53 binding protein 1): S1342
- NELFE (negative elongation factor complex member E): S131
- RPRD1B (regulation of nuclear pre-mRNA domain containing 1B): S145
- H2BC5 (H2B clustered histone 5): Y83; S78
- H2BC3 (H2B clustered histone 3): S78; Y83
- SUPT16H (SPT16 homolog, facilitates chromatin remodeling subunit): T494
- NUDC (nuclear distribution C, dynein complex regulator): T40
- KIF20A (kinesin family member 20A): S878
- NAGK (N-acetylglucosamine kinase): S76
- RPL8 (ribosomal protein L8): S130
- MYL12B (myosin light chain 12B): S20
- RSL1D1 (ribosomal L1 domain containing 1): T312
- SSH3 (slingshot protein phosphatase 3): S37
- KRT8 (keratin 8): T6
- ZWINT (ZW10 interacting kinetochore protein): S262; T251; S250
- NINL (ninein like): S585; S448; S185
- HMGN5 (high mobility group nucleosome binding domain 5): S20; S24
- DDA1 (DET1 and DDB1 associated 1): S33
- MISP (mitotic spindle positioning): S348
- P68431: T3; S10; S28
- MYH10 (myosin heavy chain 10): T1847
- H2BC9 (H2B clustered histone 9): Y83; S78
- PPHLN1 (periphilin 1): S110
- RB1 (RB transcriptional corepressor 1): S780
- RASSF1 (Ras association domain family member 1): S203
- KIF23 (kinesin family member 23): S708; S911
- KIF4A (kinesin family member 4A): T799; S801
- Q17R91: S820; T882; T66; S196
- PLEKHG6 (pleckstrin homology and RhoGEF domain containing G6): T544; T620; S645; T540; S546; S697; S543
- CDCA8 (cell division cycle associated 8): T278; S154; S165; S275; S219
- SH2D4A (SH2 domain containing 4A): S261
- GFAP (glial fibrillary acidic protein): S38; S13; T7
- MCL1 (MCL1 apoptosis regulator, BCL2 family member): T301
- P62807: S78; Y83
- INCENP (inner centromere protein): S72; T494; S894; S899; S518; T892; T59; S893
- NUMA1 (nuclear mitotic apparatus protein 1): T2055; T1811; S2047; S1969
- PKM (pyruvate kinase M1/2): T45
- Q6DN03: S78; Y83
- AURKB (aurora kinase B): T16; S7; T232
- H2BC14 (H2B clustered histone 14): Y83; S78
- RPS10 (ribosomal protein S10): T118
- CDCA2 (cell division cycle associated 2): S977; S893; S981
- HNRNPU (heterogeneous nuclear ribonucleoprotein U): S14; S26
- DSN1 (DSN1 component of MIS12 kinetochore complex): S109; S100
- CDT1 (chromatin licensing and DNA replication factor 1): T102; T358; S143; T7
- DDX3X (DEAD-box helicase 3 X-linked): S594
- MYBBP1A (MYB binding protein 1a): S1303
- TP53 (tumor protein p53): S183; S269; T284; S215; T211
- YY1 (YY1 transcription factor): S184
- MIS18A (MIS18 kinetochore protein A): S36
- PLEC (plectin): T2886
- ARHGAP21 (Rho GTPase activating protein 21): S131
- CENPA (centromere protein A): S7
- H2BC15 (H2B clustered histone 15): Y83; S78
- CBX5 (chromobox 5): S92
- RBM14 (RNA binding motif protein 14): S618; S649
- RPL21 (ribosomal protein L21): S104
- BIRC5 (baculoviral IAP repeat containing 5): T34; T117
- ATM (ATM serine/threonine kinase): S1403
- PRRC2C (proline rich coiled-coil 2C): S1013
- HASPIN (histone H3 associated protein kinase): S93; S4; S143; S108
- DDX52 (DExD-box helicase 52): S22
- PRKDC (protein kinase, DNA-activated, catalytic subunit): S511
- AHNAK (AHNAK nucleoprotein): T158
- H2BC21 (H2B clustered histone 21): Y83; S78
- RBM3 (RNA binding motif protein 3): S147
- H2BC12 (H2B clustered histone 12): Y83; S78
- LMO7 (LIM domain 7): S300; S751
- NSUN2 (NOP2/Sun RNA methyltransferase 2): S139
- PLK1 (polo like kinase 1): T210
- RACGAP1 (Rac GTPase activating protein 1): S387; T249
- GBF1 (golgi brefeldin A resistant guanine nucleotide exchange factor 1): S174
- H2BC18 (H2B clustered histone 18): S78; Y83
- Q6DRA6: Y83; S78
- SSU72 (SSU72 homolog, RNA polymerase II CTD phosphatase): S3; S19; S4
- H2BC17 (H2B clustered histone 17): Y83; S78
- NPM1 (nucleophosmin 1): S125
- SEPTIN1 (septin 1): S320; S312; S253
